Organism: Homo sapiens
Source: ChEA3 tissue library, ovary
Content: genes co-expressed with the factor in samples of this tissue

Co-expressed genes (300):
RP11-552J9.14, DNAAF6, OR4F16, OR4F29, BRINP1, CTD-2272G21.2, ARL2BPP3, FAM186B, GRIN1, RPL19P20, OR11Q1P, AC125238.3, IGSF21, NEU2, RP11-497J7.2, DNM1P30, RP11-349A22.2, RP11-440I14.4, IPPKP1, RP1-20N18.4, RABEPKP1, ACP7, ABCD1P4, RP11-545A16.3, OR4K3,
RP11-96L14.8, PSMC1P6, PES1P1, SPMIP9, RP11-475I24.7, LMAN1L, PPP6R1, GS1-388B5.4, OR8A2P, RPS4XP4, RP11-74E24.2, DLGAP4, AC079781.8, RP11-434I12.5, KRT19P3, RP11-30M20.1, RP11-528A10.1, OR5L1, MTCYBP11, ANKRD54P1, KCNK16, ZKSCAN7, OPN1MW, OSR1, MTCO1P54,
ASS1P4, RP11-640N20.6, IL40, AC017104.4, TMEM74B, EIF4BP8, ABC7-481722F1.1, RP4-614C10.5, RP11-529H20.3, OR6N1, RCC2P5, RP11-12M9.3, RP11-356O24.1, CHRNA3, RBPMS2P1, DUX4L34, BNIP3P20, TPT1P12, FKBP4P7, RP11-1166P10.6, RP11-820K3.2, CACNG2, UBE2QL1, PPP1R26P4, LRIT2,
RPL26P19, SLC25A1P3, RP11-298C3.2, RP11-261C10.7, TUBBP6, PABPC1P13, ERICH4, RP11-109P14.2, AC004899.3, RP5-988G15.1, PSAT1P4, ARMC3, IGKV1D-12, RAD54L2, RP11-167N4.5, MICOS10-NBL1, FTLP10, H2BC16P, RP11-73M18.11, ARHGAP36, AC020983.5, TSGA10IP, CTD-2550O8.7, BEND3P3, MAPK8IP2,
AMZ2P1, NACA2, ST8SIA3, PPARGC1B, C5AR2, PPFIBP2, FCER2, SLC25A44, FAM222A, PLN, RP11-345J4.3, RP11-292B8.2, POLR2J4, RP11-402P6.9, KLK2, ADH5P3, AC000077.2, TSPY5P, MAPK14, GS1-590J6.2, RPL7P22, CEACAMP11, LPAR5, CTRB2, HSDL1,
ARID5A, MRPL9P1, TRGV9, UNGP3, CEACAM19, LARP1BP2, DAGLA, PKD2, RNF113B, RPGR, RP11-638L3.4, MGC2752, TRIM56, FAM234A, RP11-347C12.3, HSFX2, NLK, ZBTB4, EIF4A2P5, OR1F12P, ZGPAT, CH17-125A10.1, HAND2, FAM24A, TPRN,
PRAMENP, TRIM26, AC068491.3, CENPCP1, AC090283.3, CDH26, NOTO, TMBIM7P, A4GALT, CD300LG, NARS1P2, NANOGP7, PCGF6, HOXC4, LTO1, OR4A21P, OR8B3, RP11-76E16.2, HSPB9, RBM8B, RP4-791K14.2, PLA2G7, YBX1P4, PROKR1, TAAR8,
HRH2, INKA2, CH17-60O17.7, FAM163A, RP11-402L1.12, SHH, CRX, RP11-10D7.5, ST3GAL1P1, RWDD4P1, RAB5B, AC002985.3, RPL5P1, TMIE, TIGD3, FEZ1, PRR9, AC136289.1, CNPY4, AC064836.3, ACVR1, PRSS40A, RP3-382I10.3, RP3-359N14.1, RP11-434D2.9,
ALG1L2, LYPLA2P2, RAB15, ZNF677, CERKL, CAMK2B, CAPN15, METRNL, RP11-164C12.1, RP11-644F5.15, CTD-2542C24.2, RP11-542C16.2, BRD7P6, FOXD4L6, OR9G9, GPRASP1, RP11-56P9.8, CDCP2, CTB-60B18.23, DDX3P3, NMUR1, LGMNP1, MOGAT3, CCL15, RP11-86K22.1,
ABC7-42418200C9.1, HEXIM1, RP11-214N16.2, C22orf15, CCNB3P1, RP11-390K5.1, FOXA1, RNFT2, R3HCC1, TNR, AUH, REG4, IQCE, FRMD3, AP1B1, PRUNE1P1, OGFOD3, MAP3K11, EBPL, RP11-56P9.10, IGKV2OR22-4, FMN1, ADAM12, ZSWIM7, WDR31,
CENPB, GARIN5A, ABC13-47488600E17.1, RP11-128B16.5, GCSHP3, HOXC6, EPHA6, RP11-566K19.9, UBR7, AGAP13P, KRT18P16, SYT7, TRADD, TMEM86A, BLACE, ETV7, DOCK8-AS1, FBXO46, RPL34P26, IQSEC3, SLC35G5, AL354828.1, SETDB1, CTA-351J1.1, STYXL2,
TRIM61, AC068044.1, SYBU, IGSF1, CALHM2, ALOXE3, PLA2G12AP1, HSPA8P5, RP1-296G17.3, RLN1, CHD3, MEIS3P1, CTD-2027I19.2, BNIP3P1, RP11-561C5.4, SALL4P2, RPH3A, GTF2IP11, SLC36A2, LHX5, SOST, SMIM31, RP11-81A22.5, MDGA1, HLA-DRB8

Transcription factor: HEYL (hes related family bHLH transcription factor with YRPW motif like)
